Organism: Homo sapiens
Source: miEAA, miRPathDB GO Molecular function mature

microRNAs (3):
hsa-miR-3184-5p hsa-miR-4645-3p hsa-miR-491-5p

microRNA set: arrestin family protein binding
